Organism: Drosophila melanogaster
Source: Alliance of Genome Resources curated wild-type expression

Genes expressed here (7):
- Awh (Arrowhead): (embryonic stage 13, RNA in situ) PMID:23383144
- Dad (Daughters against dpp): (pupal stage P5, in situ reporter) PMID:20226662; (pupal stage P6, in situ reporter) PMID:20226662
- dpp (decapentaplegic): (prepupal stage P4(i), in situ reporter) PMID:20226662; (prepupal stage P3, in situ reporter) PMID:20226662; 3 more
- EcR (Ecdysone receptor): (prepupal stage, immunohistochemistry) PMID:8324824
- Eip93F (Ecdysone-induced protein 93F): (pupal stage P6, immunohistochemistry) PMID:22308414
- esg (escargot): (embryonic stage 14, RNA in situ) PMID:8375329; (pupal stage, in situ reporter) PMID:22912593; 4 more
- mir-965 (mir-965 stem loop): (larval stage, in situ reporter) PMID:26226636

Further genes annotated to more specific terms (21):
Btk, caps, CG16798, CG2765, CG8066, crp, ct, CycE, en, gce, heca, hh, Jra, lola, Mes2, Met, mthl10, Nos, ptc, Tg, wg

Structure: histoblast nest
One of several groups of histoblasts in the epidermis of the larval abdomen that gives rise to part of the adult external abdomen during metamorphosis.
Identifier: FBbt:00001790
Parent terms: is a larval imaginal tissue; is a dorsal ectoderm derivative; part of larval abdominal segment; part of embryonic/larval epidermis
Child terms with annotated genes: histoblast (17); dorsal histoblast nest abdominal (8); ventral histoblast nest abdominal (2)
